primary lysosome
Homo sapiens, Harmonizome dataset GO Cellular Component Annotations 2025

A lysosome before it has fused with a vesicle or vacuole. (Gene Ontology, GO_0005766)

Link: http://amigo.geneontology.org/amigo/term/GO:0005766
Set type: cellular component
Association: gene-cellular component associations from curated gene annotations
Measurement: association by literature curation

Genes (12):
HEXB, AZU1, OLFM4, STX3, DEFA4, STX7, HEXA, STXBP2, GNS, SNAP23, MPO, ANXA11
